# morphogenesis of a branching structure

Organism: Gallus gallus
Source: Gene Ontology annotations
Aspect: biological process
Evidence codes: IBA biological aspect of ancestor; IEA electronic annotation; ISS sequence or structural similarity

The process in which the anatomical structures of branches are generated and organized. A branch is a division or offshoot from a main stem. Examples in animals would include blood vessels, nerves, lymphatics and other endothelial or epithelial tubes.

Genes annotated directly (3):
- TCF21 (transcription factor 21): involved in, ISS
- A0A8V0XN14: involved in, IEA
- ERMN (ermin): involved in, IBA

Further genes annotated to more specific terms (24):
- DLL4 (delta like canonical Notch ligand 4)
- LHX1 (LIM homeobox 1)
- COL4A1 (collagen type IV alpha 1 chain)
- ETS2 (ETS proto-oncogene 2, transcription factor)
- SLIT2 (slit guidance ligand 2)
- BMP4 (bone morphogenetic protein 4)
- PKD1 (polycystin 1, transient receptor potential channel interacting)
- TIE1 (tyrosine kinase with immunoglobulin like and EGF like domains 1)
- HS3ST3A1 (heparan sulfate-glucosamine 3-sulfotransferase 3B1)
- FGF10 (fibroblast growth factor 10)
- FGF1 (fibroblast growth factor 1)
- SOX9 (SRY-box 9)
- ATVR1 (serine/threonine-protein kinase receptor)
- SEMA3E (semaphorin 3E)
- A0A8V0Z5C8
- WT1 (Wilms tumor 1)
- GDF2 (growth differentiation factor 2)
- PAX2 (paired box 2)
- PAK1 (p21 (RAC1) activated kinase 1)
- SFRP2 (secreted frizzled related protein 2)
- CTSZ (cathepsin Z)
- TMEM59L (transmembrane protein 59 like)
- CTSH (cathepsin H)
- TBX2 (T-box transcription factor 2)

Identifier: GO:0001763
Synonyms: branching morphogenesis
Parent terms: is a anatomical structure morphogenesis; is a multicellular organismal process
Child terms with annotated genes: morphogenesis of a branching epithelium (25)
